Gene set: Body skin hyperlaxity due to vitamin K-dependent coagulation factor deficiency ORPHA:91135
Species: Homo sapiens
Database: Enrichr library Orphanet Augmented 2021
Set type: genes associated with a disease
Resource: http://www.orphadata.org/

Genes (101):
PTPN14 PLOD2 UACA FKBP9 NNMT SLC38A4 SOWAHC WWTR1 PHLDB2 P4HA2 LPIN3 TEAD1 CHST3 DNAJC22 ALDH7A1 FAM114A1 MYO1B SLC2A10 OSMR EMC1 CNKSR3 FARP1 PNPLA3 PLOD1 PARVA
ANGPTL8 MET PCYOX1 ACO1 TSPAN6 BPHL EGFR SPRYD4 SRGAP1 EXT1 LAMB1 TSKU MCFD2 FBXO17 SLC33A1 ARHGAP29 P3H1 ENPP1 FN1 KANK2 KDELR3 GPC6 CFL2 PRRG1 CCN1
SYDE1 AGXT FERMT2 TREH PGM3 BHMT2 RND3 FNDC3B GGCX TTC23 FKBP14 TOR1AIP2 DCBLD1 TFPI AJUBA FZD4 CPS1 APOA5 PPFIBP1 WWC2 RRBP1 COL12A1 ASPH PPIC AOX1
MOCOS LAMB2 CYP8B1 SMLR1 GPX8 COL27A1 CLCC1 AMOTL2 PTGR1 VTN UGGT2 EMP2 MMACHC SLC35F5 NRP1 DCBLD2 TLCD2 EVA1A KDELR2 FIGN LAMC1 CFHR1 ERRFI1 CRIM1 VASN
SPATS2L
